Inflammatory Response Pathway
Mus musculus, miEAA, miRPathDB WikiPathways mature

microRNAs (8):
- mmu-let-7e-5p
- mmu-miR-140-3p
- mmu-miR-151-5p
- mmu-miR-29a-3p
- mmu-miR-29b-1-5p
- mmu-miR-29b-3p
- mmu-miR-331-5p
- mmu-miR-92a-2-5p
